response to hormone
Caenorhabditis elegans, Gene Ontology annotations

Any process that results in a change in state or activity of a cell or an organism (in terms of movement, secretion, enzyme production, gene expression, etc.) as a result of a hormone stimulus.

Identifier: GO:0009725
Synonyms: response to hormone stimulus
Parent terms: is a response to endogenous stimulus; is a response to chemical
Child terms with annotated genes: cellular response to hormone stimulus (32); response to peptide hormone (17); response to steroid hormone (3)
Aspect: biological process
Evidence codes: IBA biological aspect of ancestor

Genes annotated directly (1):
- emb-8 (NADPH--cytochrome P450 reductase): involved in, IBA

Further genes annotated to more specific terms (33):
- aap-1 (SH2 domain-containing protein)
- akt-1 (Serine/threonine-protein kinase akt-1)
- akt-2 (Serine/threonine-protein kinase akt-2)
- daf-16 (Forkhead box protein O)
- daf-2 (Insulin-like receptor subunit beta;Protein kinase domain-containing protein;receptor protein-tyrosine kinase)
- daf-28 (uncharacterized protein)
- dao-5 (Nucleolar protein dao-5)
- egl-4 (cGMP-dependent protein kinase;cGMP-dependent protein kinase egl-4)
- fshr-1 (G-protein coupled receptors family 1 profile domain-containing protein)
- gnrr-1 (G-protein coupled receptors family 1 profile domain-containing protein)
- ins-35 (INSulin related)
- ins-6 (putative insulin-like peptide beta-type 5)
- jun-1 (BZIP domain-containing protein;Transcription factor jun-1)
- lpin-1 (LNS2/PITP domain-containing protein)
- mxl-3 (Protein mxl-3)
- nhr-2 (Nuclear hormone receptor family member nhr-2)
- nhr-25 (Nuclear hormone receptor family member nhr-25)
- nhr-258 (Nuclear Hormone Receptor family)
- nhr-3 (Nuclear hormone receptor family member nhr-3)
- nhr-38 (Nuclear receptor domain-containing protein)
- nhr-6 (Nuclear hormone receptor family member nhr-6)
- nhr-64 (Nuclear hormone receptor family member nhr-64)
- nhr-7 (Nuclear hormone receptor family member nhr-7)
- nhr-85 (Nuclear hormone receptor family member nhr-85)
- paqr-1 (Adiponectin receptor protein 1;Progestin and adipoQ receptor-like protein 1)
- paqr-2 (Adiponectin receptor protein)
- pcdr-1 (Melatonin receptor pdcr-1)
- pdk-1 (3-phosphoinositide-dependent protein kinase 1)
- sex-1 (Steroid hormone receptor family member cnr14)
- sgk-1 (Serine/threonine-protein kinase sgk-1)
- T26E3.4 (RWD domain-containing protein)
- unc-64 (Syntaxin-1A homolog)
- W04B5.5 (non-specific serine/threonine protein kinase)
